apodeme
Drosophila melanogaster, Alliance of Genome Resources curated wild-type expression

A cuticular ingrowth of the exoskeleton, sometimes only a peg, frequently ridge-like, and often serving as a muscle attachment site. Does not generally correspond to superficial invaginations.

Identifier: FBbt:00005091
Parent terms: is a integumentary specialization
Child terms with annotated genes: larval apodeme (10); adult apodeme (1); embryonic dorsal apodeme (45); embryonic ventral apodeme (39); abdominal apodeme (3)

Genes expressed here (6):
- betaTub56D (beta-Tubulin at 56D): (embryonic stage 17, RNA in situ) PMID:3125412; (embryonic stage 14, in situ reporter) PMID:11684659
- Egfr (Epidermal growth factor receptor): (embryonic stage 13, immunohistochemistry) PMID:2226203
- emc (extra macrochaetae): (embryonic stage 15, RNA in situ) PMID:7956831
- Glt (Glutactin): (embryonic stage, immunohistochemistry) PMID:2108864
- Mkp3 (Mitogen-activated protein kinase phosphatase 3): (embryonic stage 17, RNA in situ) PMID:15704110
- rst (roughest): (embryonic stage 14, immunohistochemistry) PMID:11684659

Further genes annotated to more specific terms (57):
- alien (alien)
- Amph (Amphiphysin)
- B-H1 (BarH1)
- bond (james bond)
- capu (cappuccino)
- CG10208 (uncharacterized protein)
- CG10591 (uncharacterized protein)
- CG12075 (uncharacterized protein)
- CG1368 (uncharacterized protein)
- CG14626 (uncharacterized protein)
- CG32037 (uncharacterized protein)
- CG3588 (uncharacterized protein)
- CG4115 (uncharacterized protein)
- CG42342 (uncharacterized protein)
- CG4576 (uncharacterized protein)
- CG5002 (uncharacterized protein)
- CG9717 (uncharacterized protein)
- CG9747 (uncharacterized protein)
- Chd64 (Chd64)
- cold (coiled)
- Cpr78Cb (Cuticular protein 78Cb)
- Dg (Dystroglycan)
- Doc1 (Dorsocross1)
- drm (drumstick)
- ds (dachsous)
- dsx (doublesex)
- eya (eyes absent)
- fd96Cb (forkhead domain 96Cb)
- fj (four-jointed)
- ft (fat)
- GEFmeso (Guanine nucleotide exchange factor in mesoderm)
- GNBP3 (Gram-negative bacteria binding protein 3)
- how (held out wings)
- jvl (javelin-like)
- ken (ken and barbie)
- Lrt (Leucine-rich tendon-specific protein)
- milt (milton)
- Moe (Moesin)
- mwh (multiple wing hairs)
- nolo (no long nerve cord)
- odd (odd skipped)
- pyd (polychaetoid)
- Rab23 (Rab23)
- Rtnl1 (Reticulon-like1)
- scrib (scribble)
- Sdc (Syndecan)
- Sema5c (Semaphorin 5c)
- Sgsh (N-sulfoglucosamine sulfohydrolase)
- smash (smallish)
- tkv (thickveins)
- Tl (Toll)
- trol (terribly reduced optic lobes)
- Tsp (Thrombospondin)
- Tsp42Eh (Tetraspanin 42Eh)
- Tsp42Ei (Tetraspanin 42Ei)
- tx (taxi)
- Ude (Uracil-DNA degrading factor)
